Organism: Homo sapiens
Source: miEAA, GO Annotations indirect mature

microRNAs (604):
hsa-let-7a-5p, hsa-let-7b-5p, hsa-let-7c-5p, hsa-let-7f-5p, hsa-miR-1-3p, hsa-miR-100-3p, hsa-miR-101-3p, hsa-miR-103a-3p, hsa-miR-106a-3p, hsa-miR-106a-5p, hsa-miR-106b-5p, hsa-miR-107, hsa-miR-1178-5p, hsa-miR-1180-3p, hsa-miR-1197, hsa-miR-1206, hsa-miR-122-5p, hsa-miR-1224-3p, hsa-miR-1236-3p, hsa-miR-124-3p, hsa-miR-1247-3p, hsa-miR-1252-5p, hsa-miR-125b-2-3p, hsa-miR-1260a, hsa-miR-1260b,
hsa-miR-1265, hsa-miR-1276, hsa-miR-1277-5p, hsa-miR-1283, hsa-miR-1297, hsa-miR-1301-3p, hsa-miR-1303, hsa-miR-1324, hsa-miR-136-3p, hsa-miR-136-5p, hsa-miR-137-3p, hsa-miR-139-5p, hsa-miR-142-5p, hsa-miR-143-5p, hsa-miR-144-3p, hsa-miR-150-5p, hsa-miR-155-5p, hsa-miR-1587, hsa-miR-15a-5p, hsa-miR-15b-3p, hsa-miR-15b-5p, hsa-miR-16-5p, hsa-miR-17-3p, hsa-miR-17-5p, hsa-miR-181a-5p,
hsa-miR-181b-2-3p, hsa-miR-181b-3p, hsa-miR-1827, hsa-miR-186-3p, hsa-miR-188-5p, hsa-miR-18a-5p, hsa-miR-18b-5p, hsa-miR-190a-3p, hsa-miR-1910-3p, hsa-miR-192-3p, hsa-miR-192-5p, hsa-miR-193b-3p, hsa-miR-194-3p, hsa-miR-195-5p, hsa-miR-196a-3p, hsa-miR-197-3p, hsa-miR-1976, hsa-miR-199b-5p, hsa-miR-19a-3p, hsa-miR-19a-5p, hsa-miR-19b-1-5p, hsa-miR-19b-2-5p, hsa-miR-19b-3p, hsa-miR-200c-5p, hsa-miR-203b-3p,
hsa-miR-204-5p, hsa-miR-205-5p, hsa-miR-2052, hsa-miR-20a-3p, hsa-miR-20a-5p, hsa-miR-20b-5p, hsa-miR-21-5p, hsa-miR-211-3p, hsa-miR-211-5p, hsa-miR-214-3p, hsa-miR-214-5p, hsa-miR-215-5p, hsa-miR-219a-1-3p, hsa-miR-219b-3p, hsa-miR-221-3p, hsa-miR-2277-3p, hsa-miR-24-3p, hsa-miR-25-3p, hsa-miR-25-5p, hsa-miR-2681-3p, hsa-miR-26a-5p, hsa-miR-26b-5p, hsa-miR-298, hsa-miR-299-3p, hsa-miR-29c-5p,
hsa-miR-302a-3p, hsa-miR-302b-3p, hsa-miR-302c-3p, hsa-miR-302d-3p, hsa-miR-302e, hsa-miR-302f, hsa-miR-30a-5p, hsa-miR-30b-5p, hsa-miR-30c-5p, hsa-miR-30d-5p, hsa-miR-30e-5p, hsa-miR-31-5p, hsa-miR-3115, hsa-miR-3117-3p, hsa-miR-3120-3p, hsa-miR-3121-5p, hsa-miR-3130-5p, hsa-miR-3135a, hsa-miR-3135b, hsa-miR-3144-5p, hsa-miR-3148, hsa-miR-3153, hsa-miR-3160-3p, hsa-miR-3165, hsa-miR-3169,
hsa-miR-3174, hsa-miR-3178, hsa-miR-3185, hsa-miR-3189-5p, hsa-miR-3190-3p, hsa-miR-3190-5p, hsa-miR-3191-3p, hsa-miR-3194-3p, hsa-miR-3199, hsa-miR-32-5p, hsa-miR-3202, hsa-miR-320a-3p, hsa-miR-324-3p, hsa-miR-329-3p, hsa-miR-335-5p, hsa-miR-338-5p, hsa-miR-33a-5p, hsa-miR-340-5p, hsa-miR-342-3p, hsa-miR-3609, hsa-miR-361-5p, hsa-miR-3612, hsa-miR-3613-3p, hsa-miR-3616-5p, hsa-miR-3619-5p,
hsa-miR-362-3p, hsa-miR-3620-5p, hsa-miR-363-3p, hsa-miR-363-5p, hsa-miR-3652, hsa-miR-3658, hsa-miR-365a-5p, hsa-miR-365b-5p, hsa-miR-3664-3p, hsa-miR-3664-5p, hsa-miR-367-3p, hsa-miR-3675-3p, hsa-miR-3675-5p, hsa-miR-3677-5p, hsa-miR-3680-3p, hsa-miR-3688-3p, hsa-miR-3689d, hsa-miR-3714, hsa-miR-372-3p, hsa-miR-373-3p, hsa-miR-374b-5p, hsa-miR-375-3p, hsa-miR-377-5p, hsa-miR-383-3p, hsa-miR-383-5p,
hsa-miR-384, hsa-miR-3907, hsa-miR-3909, hsa-miR-3910, hsa-miR-3921, hsa-miR-3924, hsa-miR-3926, hsa-miR-3929, hsa-miR-3934-3p, hsa-miR-3941, hsa-miR-3942-5p, hsa-miR-3943, hsa-miR-3944-5p, hsa-miR-410-3p, hsa-miR-411-5p, hsa-miR-421, hsa-miR-423-5p, hsa-miR-424-5p, hsa-miR-4252, hsa-miR-4259, hsa-miR-4270, hsa-miR-4271, hsa-miR-4279, hsa-miR-4284, hsa-miR-4287,
hsa-miR-4293, hsa-miR-4307, hsa-miR-431-5p, hsa-miR-4311, hsa-miR-4318, hsa-miR-4324, hsa-miR-4325, hsa-miR-4327, hsa-miR-4420, hsa-miR-4422, hsa-miR-4425, hsa-miR-4430, hsa-miR-4432, hsa-miR-4433a-3p, hsa-miR-4434, hsa-miR-4438, hsa-miR-4441, hsa-miR-4448, hsa-miR-4457, hsa-miR-4460, hsa-miR-4465, hsa-miR-4469, hsa-miR-4478, hsa-miR-448, hsa-miR-4480,
hsa-miR-4482-5p, hsa-miR-4484, hsa-miR-4486, hsa-miR-4487, hsa-miR-4491, hsa-miR-4492, hsa-miR-4493, hsa-miR-4494, hsa-miR-4495, hsa-miR-4498, hsa-miR-4504, hsa-miR-4505, hsa-miR-4508, hsa-miR-450a-1-3p, hsa-miR-450b-5p, hsa-miR-4516, hsa-miR-451b, hsa-miR-4522, hsa-miR-4524a-3p, hsa-miR-4524b-3p, hsa-miR-4529-5p, hsa-miR-4531, hsa-miR-4537, hsa-miR-455-3p, hsa-miR-4635,
hsa-miR-4640-5p, hsa-miR-4642, hsa-miR-4645-5p, hsa-miR-4649-3p, hsa-miR-4652-5p, hsa-miR-4653-5p, hsa-miR-4656, hsa-miR-4657, hsa-miR-4659a-3p, hsa-miR-4659b-3p, hsa-miR-4662a-5p, hsa-miR-4666b, hsa-miR-4668-5p, hsa-miR-4670-3p, hsa-miR-4673, hsa-miR-4675, hsa-miR-4680-5p, hsa-miR-4683, hsa-miR-4684-5p, hsa-miR-4685-3p, hsa-miR-4686, hsa-miR-4691-5p, hsa-miR-4694-3p, hsa-miR-4695-5p, hsa-miR-4696,
hsa-miR-4703-5p, hsa-miR-4709-3p, hsa-miR-4715-5p, hsa-miR-4716-5p, hsa-miR-4722-3p, hsa-miR-4722-5p, hsa-miR-4724-5p, hsa-miR-4725-3p, hsa-miR-4726-5p, hsa-miR-4727-3p, hsa-miR-4728-3p, hsa-miR-4731-5p, hsa-miR-4735-3p, hsa-miR-4741, hsa-miR-4742-3p, hsa-miR-4747-5p, hsa-miR-4753-3p, hsa-miR-4755-3p, hsa-miR-4757-5p, hsa-miR-4758-3p, hsa-miR-4759, hsa-miR-4760-3p, hsa-miR-4760-5p, hsa-miR-4763-5p, hsa-miR-4768-3p,
hsa-miR-4768-5p, hsa-miR-4776-3p, hsa-miR-4777-5p, hsa-miR-4780, hsa-miR-4786-3p, hsa-miR-4786-5p, hsa-miR-4789-5p, hsa-miR-4793-3p, hsa-miR-4799-5p, hsa-miR-4803, hsa-miR-484, hsa-miR-485-5p, hsa-miR-491-5p, hsa-miR-494-3p, hsa-miR-495-5p, hsa-miR-496, hsa-miR-497-5p, hsa-miR-499a-3p, hsa-miR-499b-3p, hsa-miR-5001-5p, hsa-miR-5002-5p, hsa-miR-5004-5p, hsa-miR-5008-5p, hsa-miR-500a-3p, hsa-miR-500a-5p,
hsa-miR-501-5p, hsa-miR-5011-3p, hsa-miR-5011-5p, hsa-miR-504-3p, hsa-miR-505-3p, hsa-miR-506-3p, hsa-miR-507, hsa-miR-508-5p, hsa-miR-5089-5p, hsa-miR-5093, hsa-miR-510-5p, hsa-miR-512-3p, hsa-miR-512-5p, hsa-miR-513a-5p, hsa-miR-513b-5p, hsa-miR-513c-5p, hsa-miR-515-5p, hsa-miR-517-5p, hsa-miR-5189-3p, hsa-miR-518d-5p, hsa-miR-518e-5p, hsa-miR-518f-5p, hsa-miR-5196-5p, hsa-miR-519a-5p, hsa-miR-519b-5p,
hsa-miR-519c-5p, hsa-miR-519d-3p, hsa-miR-519e-5p, hsa-miR-520a-3p, hsa-miR-520b-3p, hsa-miR-520c-3p, hsa-miR-520c-5p, hsa-miR-520d-3p, hsa-miR-520e-3p, hsa-miR-520g-3p, hsa-miR-520h, hsa-miR-522-5p, hsa-miR-523-5p, hsa-miR-526a-5p, hsa-miR-526b-3p, hsa-miR-542-3p, hsa-miR-545-5p, hsa-miR-548a-5p, hsa-miR-548aa, hsa-miR-548ab, hsa-miR-548ac, hsa-miR-548ad-5p, hsa-miR-548ae-3p, hsa-miR-548ae-5p, hsa-miR-548ah-3p,
hsa-miR-548ah-5p, hsa-miR-548aj-3p, hsa-miR-548ak, hsa-miR-548am-3p, hsa-miR-548am-5p, hsa-miR-548an, hsa-miR-548ap-3p, hsa-miR-548ap-5p, hsa-miR-548aq-3p, hsa-miR-548aq-5p, hsa-miR-548ar-5p, hsa-miR-548as-3p, hsa-miR-548as-5p, hsa-miR-548at-3p, hsa-miR-548at-5p, hsa-miR-548au-5p, hsa-miR-548av-3p, hsa-miR-548av-5p, hsa-miR-548ay-3p, hsa-miR-548ay-5p, hsa-miR-548az-5p, hsa-miR-548b-5p, hsa-miR-548bb-3p, hsa-miR-548bb-5p, hsa-miR-548c-3p,
hsa-miR-548c-5p, hsa-miR-548d-3p, hsa-miR-548d-5p, hsa-miR-548e-5p, hsa-miR-548g-3p, hsa-miR-548h-3p, hsa-miR-548h-5p, hsa-miR-548i, hsa-miR-548j-3p, hsa-miR-548j-5p, hsa-miR-548k, hsa-miR-548n, hsa-miR-548o-5p, hsa-miR-548s, hsa-miR-548t-3p, hsa-miR-548t-5p, hsa-miR-548v, hsa-miR-548w, hsa-miR-548x-3p, hsa-miR-548y, hsa-miR-548z, hsa-miR-550a-3p, hsa-miR-556-3p, hsa-miR-557, hsa-miR-5571-3p,
hsa-miR-5571-5p, hsa-miR-5579-5p, hsa-miR-558, hsa-miR-5584-5p, hsa-miR-5589-3p, hsa-miR-5589-5p, hsa-miR-559, hsa-miR-5590-3p, hsa-miR-561-3p, hsa-miR-562, hsa-miR-5680, hsa-miR-5684, hsa-miR-5689, hsa-miR-5690, hsa-miR-5692a, hsa-miR-5692b, hsa-miR-5692c, hsa-miR-5693, hsa-miR-5694, hsa-miR-5697, hsa-miR-5698, hsa-miR-5699-5p, hsa-miR-5702, hsa-miR-5703, hsa-miR-573,
hsa-miR-5787, hsa-miR-579-3p, hsa-miR-580-3p, hsa-miR-583, hsa-miR-586, hsa-miR-590-3p, hsa-miR-596, hsa-miR-603, hsa-miR-6076, hsa-miR-6077, hsa-miR-6079, hsa-miR-6083, hsa-miR-6086, hsa-miR-6089, hsa-miR-6124, hsa-miR-6134, hsa-miR-615-3p, hsa-miR-6165, hsa-miR-619-5p, hsa-miR-623, hsa-miR-629-3p, hsa-miR-643, hsa-miR-647, hsa-miR-6499-3p, hsa-miR-650,
hsa-miR-6500-3p, hsa-miR-6501-3p, hsa-miR-6504-3p, hsa-miR-6506-5p, hsa-miR-6507-3p, hsa-miR-6507-5p, hsa-miR-6508-3p, hsa-miR-6508-5p, hsa-miR-651-3p, hsa-miR-6511a-5p, hsa-miR-6512-3p, hsa-miR-6514-3p, hsa-miR-6515-3p, hsa-miR-6516-5p, hsa-miR-657, hsa-miR-659-3p, hsa-miR-663b, hsa-miR-664b-3p, hsa-miR-665, hsa-miR-671-5p, hsa-miR-6715b-3p, hsa-miR-6716-5p, hsa-miR-6720-5p, hsa-miR-6727-3p, hsa-miR-6728-3p,
hsa-miR-6733-5p, hsa-miR-6739-3p, hsa-miR-6739-5p, hsa-miR-6743-3p, hsa-miR-6744-3p, hsa-miR-6745, hsa-miR-6747-3p, hsa-miR-6754-5p, hsa-miR-6758-5p, hsa-miR-6760-5p, hsa-miR-6761-5p, hsa-miR-6768-3p, hsa-miR-6771-3p, hsa-miR-6777-5p, hsa-miR-6778-3p, hsa-miR-6780a-3p, hsa-miR-6780b-3p, hsa-miR-6780b-5p, hsa-miR-6783-5p, hsa-miR-6792-3p, hsa-miR-6792-5p, hsa-miR-6797-3p, hsa-miR-6800-3p, hsa-miR-6800-5p, hsa-miR-6807-5p,
hsa-miR-6808-5p, hsa-miR-6809-3p, hsa-miR-6810-5p, hsa-miR-6811-3p, hsa-miR-6814-5p, hsa-miR-6823-5p, hsa-miR-6828-5p, hsa-miR-6829-5p, hsa-miR-6832-3p, hsa-miR-6832-5p, hsa-miR-6833-3p, hsa-miR-6833-5p, hsa-miR-6838-3p, hsa-miR-6838-5p, hsa-miR-6842-3p, hsa-miR-6844, hsa-miR-6847-3p, hsa-miR-6849-3p, hsa-miR-6851-5p, hsa-miR-6852-3p, hsa-miR-6853-3p, hsa-miR-6856-5p, hsa-miR-6866-3p, hsa-miR-6867-3p, hsa-miR-6875-3p,
hsa-miR-6878-3p, hsa-miR-6878-5p, hsa-miR-6880-5p, hsa-miR-6884-5p, hsa-miR-6888-5p, hsa-miR-6889-5p, hsa-miR-6890-5p, hsa-miR-6893-5p, hsa-miR-7-5p, hsa-miR-7111-3p, hsa-miR-7113-3p, hsa-miR-7114-5p, hsa-miR-7151-3p, hsa-miR-7154-3p, hsa-miR-7158-3p, hsa-miR-7160-5p, hsa-miR-7162-3p, hsa-miR-744-5p, hsa-miR-7515, hsa-miR-761, hsa-miR-762, hsa-miR-765, hsa-miR-766-3p, hsa-miR-766-5p, hsa-miR-767-5p,
hsa-miR-7703, hsa-miR-7705, hsa-miR-7847-3p, hsa-miR-7975, hsa-miR-7977, hsa-miR-8052, hsa-miR-8054, hsa-miR-8060, hsa-miR-8061, hsa-miR-8064, hsa-miR-8067, hsa-miR-8080, hsa-miR-8081, hsa-miR-8083, hsa-miR-8485, hsa-miR-877-5p, hsa-miR-9-5p, hsa-miR-921, hsa-miR-92a-1-5p, hsa-miR-92a-3p, hsa-miR-92b-3p, hsa-miR-93-5p, hsa-miR-935, hsa-miR-940, hsa-miR-942-5p,
hsa-miR-95-5p, hsa-miR-96-3p, hsa-miR-96-5p, hsa-miR-98-5p

microRNA set: RNA polymerase II general transcription initiation factor activity (GO:0016251)
